Connecting Tubule Intercalated Cell, kidney
Homo sapiens, Human Reference Atlas ASCT+B tables

Located in: Connecting Tubule
Organ: kidney
References: PMID:31249312, PMCID:PMC6597610; https://doi.org/10.1038/s41467-019-10861-2; PMID:32358040; https://doi.org/10.1681/ASN.2020010071; https://doi.org/10.1038/s41586-020-2941-1

Gene markers (3):
ATP6V0D2, CA2, SLC8A1
